Biventricular hypertrophy
Homo sapiens, DisGeNET, all sources

UMLS: C0281788
Class: Disease or Syndrome

Score 0.1 to 0.3 (7):
ATP6V1E1, TALDO1, TNNC1, TTN, USP9X, PRKAG2, TTN-AS1

Score below 0.1, mostly text-mined (4):
CYB5R3, MT-ND5, MYBPC3, RAF1
